Biceps hyperreflexia
Homo sapiens, Human Phenotype Ontology gene annotations

Increased intensity of the biceps reflex.

Identifier: HP:0033205
Parent terms: is a Upper limb hyperreflexia

Genes with this phenotype in their diseases (2):
- COX18 (cytochrome c oxidase assembly factor COX18): Charcot-Marie-tooth disease axonal type 2MM (OMIM:621488, 2/8)
- ERLIN2 (ER lipid raft associated 2): spastic paraplegia 18b, autosomal recessive (OMIM:611225, 4/4)
